CUBN (Homo sapiens): relations recorded in curated interaction databases

CUBN interacts with ALB (HPRD) [PMID 10811843]; AMN (IntAct) [PMID 30523278]; BRCA1 (BioGRID) [PMID 22990118]; CBL (BioGRID) [PMID 15736970]; CBLIF (IntAct/DIP/BioGRID/HPRD) [PMID 9572993, 20237569]; GC (BioGRID/HPRD) [PMID 11717447]; LGALS3 (HPRD) [PMID 11856751]; LRP1 (BioGRID/HPRD) [PMID 17124247]; LRP2 (HPRD) [PMID 11994745]; PID1 (BioGRID/HPRD) [PMID 17124247]; RRP1B (IntAct/BioGRID) [PMID 19710015]; SCGB1A1 (BioGRID/HPRD) [PMID 11278724]; TF (BIND/HPRD) [PMID 11606717].
CUBN is affected by calcium(2+) (IntAct) [PMID 14576052, 14681455, 30523278].
CUBN is in a complex with AMN (IntAct/CORUM) [PMID 14576052, 14681455, 30523278]; CBLIF (CORUM) [PMID 14576052].